Hepatitis C
Mus musculus, miEAA, KEGG mature

microRNAs (281):
mmu-let-7a-5p, mmu-let-7b-5p, mmu-let-7c-5p, mmu-let-7d-5p, mmu-let-7e-5p, mmu-let-7f-5p, mmu-let-7g-5p, mmu-let-7i-5p, mmu-miR-101a-3p, mmu-miR-103-3p, mmu-miR-106a-5p, mmu-miR-106b-5p, mmu-miR-107-3p, mmu-miR-10a-5p, mmu-miR-10b-5p, mmu-miR-1187, mmu-miR-1192, mmu-miR-1195, mmu-miR-1198-5p, mmu-miR-1199-5p, mmu-miR-122-5p, mmu-miR-124-3p, mmu-miR-125a-5p, mmu-miR-125b-5p, mmu-miR-126a-3p,
mmu-miR-126a-5p, mmu-miR-128-3p, mmu-miR-129-1-3p, mmu-miR-129-2-3p, mmu-miR-129-5p, mmu-miR-133a-3p, mmu-miR-134-5p, mmu-miR-136-5p, mmu-miR-138-5p, mmu-miR-139-5p, mmu-miR-143-3p, mmu-miR-144-3p, mmu-miR-145a-5p, mmu-miR-146a-3p, mmu-miR-146a-5p, mmu-miR-146b-5p, mmu-miR-149-5p, mmu-miR-150-5p, mmu-miR-155-5p, mmu-miR-15a-5p, mmu-miR-16-5p, mmu-miR-17-5p, mmu-miR-181a-5p, mmu-miR-181b-5p, mmu-miR-182-5p,
mmu-miR-1839-5p, mmu-miR-185-5p, mmu-miR-188-3p, mmu-miR-1894-5p, mmu-miR-1895, mmu-miR-1896, mmu-miR-1897-3p, mmu-miR-1897-5p, mmu-miR-1898, mmu-miR-1927, mmu-miR-194-5p, mmu-miR-1941-5p, mmu-miR-1950, mmu-miR-1953, mmu-miR-1958, mmu-miR-195a-5p, mmu-miR-1961, mmu-miR-1969, mmu-miR-196a-5p, mmu-miR-196b-5p, mmu-miR-1983, mmu-miR-199a-3p, mmu-miR-19a-3p, mmu-miR-19b-3p, mmu-miR-1b-5p,
mmu-miR-200a-3p, mmu-miR-202-3p, mmu-miR-203-5p, mmu-miR-205-5p, mmu-miR-208a-3p, mmu-miR-208a-5p, mmu-miR-208b-3p, mmu-miR-20a-5p, mmu-miR-214-3p, mmu-miR-217-5p, mmu-miR-2183, mmu-miR-21a-5p, mmu-miR-22-3p, mmu-miR-223-3p, mmu-miR-224-5p, mmu-miR-23a-3p, mmu-miR-23b-3p, mmu-miR-24-3p, mmu-miR-26a-5p, mmu-miR-27a-3p, mmu-miR-27a-5p, mmu-miR-290a-5p, mmu-miR-291a-3p, mmu-miR-291b-3p, mmu-miR-292a-5p,
mmu-miR-294-3p, mmu-miR-295-3p, mmu-miR-296-3p, mmu-miR-297a-5p, mmu-miR-297b-3p, mmu-miR-297b-5p, mmu-miR-297c-5p, mmu-miR-298-5p, mmu-miR-29a-3p, mmu-miR-29b-1-5p, mmu-miR-29b-3p, mmu-miR-29c-3p, mmu-miR-301b-3p, mmu-miR-302a-3p, mmu-miR-302d-3p, mmu-miR-3057-3p, mmu-miR-3058-5p, mmu-miR-3064-3p, mmu-miR-3064-5p, mmu-miR-3065-5p, mmu-miR-3068-5p, mmu-miR-3075-5p, mmu-miR-3077-3p, mmu-miR-3079-5p, mmu-miR-3082-3p,
mmu-miR-3082-5p, mmu-miR-3085-3p, mmu-miR-3088-3p, mmu-miR-3089-5p, mmu-miR-3090-3p, mmu-miR-3095-5p, mmu-miR-3097-3p, mmu-miR-30a-5p, mmu-miR-30c-5p, mmu-miR-30e-5p, mmu-miR-3100-5p, mmu-miR-3102-3p, mmu-miR-3104-5p, mmu-miR-3106-5p, mmu-miR-3108-5p, mmu-miR-3110-5p, mmu-miR-320-3p, mmu-miR-324-3p, mmu-miR-329-3p, mmu-miR-331-5p, mmu-miR-335-3p, mmu-miR-335-5p, mmu-miR-339-5p, mmu-miR-340-5p, mmu-miR-342-3p,
mmu-miR-342-5p, mmu-miR-344-3p, mmu-miR-344d-3p, mmu-miR-344e-3p, mmu-miR-344f-3p, mmu-miR-345-3p, mmu-miR-3471, mmu-miR-3473a, mmu-miR-3473c, mmu-miR-3473d, mmu-miR-3474, mmu-miR-3475-3p, mmu-miR-34a-5p, mmu-miR-34b-5p, mmu-miR-34c-5p, mmu-miR-350-3p, mmu-miR-351-5p, mmu-miR-3572-3p, mmu-miR-362-3p, mmu-miR-362-5p, mmu-miR-376b-3p, mmu-miR-377-3p, mmu-miR-378a-3p, mmu-miR-381-3p, mmu-miR-3965,
mmu-miR-3971, mmu-miR-410-3p, mmu-miR-412-3p, mmu-miR-425-5p, mmu-miR-433-3p, mmu-miR-434-3p, mmu-miR-449a-5p, mmu-miR-449b, mmu-miR-449c-5p, mmu-miR-450b-3p, mmu-miR-451a, mmu-miR-455-3p, mmu-miR-463-3p, mmu-miR-466a-3p, mmu-miR-466a-5p, mmu-miR-466b-3p, mmu-miR-466c-3p, mmu-miR-466d-3p, mmu-miR-466d-5p, mmu-miR-466e-3p, mmu-miR-466e-5p, mmu-miR-466f-3p, mmu-miR-466g, mmu-miR-466h-3p, mmu-miR-466i-3p,
mmu-miR-466i-5p, mmu-miR-466k, mmu-miR-466l-3p, mmu-miR-466l-5p, mmu-miR-466m-3p, mmu-miR-466n-3p, mmu-miR-466o-3p, mmu-miR-466p-3p, mmu-miR-466p-5p, mmu-miR-466q, mmu-miR-467a-5p, mmu-miR-467b-5p, mmu-miR-467e-5p, mmu-miR-467f, mmu-miR-467g, mmu-miR-467h, mmu-miR-483-5p, mmu-miR-491-5p, mmu-miR-495-3p, mmu-miR-499-5p, mmu-miR-503-5p, mmu-miR-505-5p, mmu-miR-509-5p, mmu-miR-5101, mmu-miR-511-3p,
mmu-miR-511-5p, mmu-miR-5110, mmu-miR-5113, mmu-miR-5114, mmu-miR-5116, mmu-miR-5119, mmu-miR-5124a, mmu-miR-5125, mmu-miR-5127, mmu-miR-5128, mmu-miR-5133, mmu-miR-5135, mmu-miR-539-3p, mmu-miR-539-5p, mmu-miR-541-5p, mmu-miR-544-5p, mmu-miR-546, mmu-miR-547-3p, mmu-miR-574-5p, mmu-miR-590-3p, mmu-miR-590-5p, mmu-miR-665-3p, mmu-miR-669a-3-3p, mmu-miR-669a-3p, mmu-miR-669b-5p,
mmu-miR-669c-3p, mmu-miR-669f-3p, mmu-miR-669m-3p, mmu-miR-669o-3p, mmu-miR-674-5p, mmu-miR-680, mmu-miR-690, mmu-miR-692, mmu-miR-694, mmu-miR-695, mmu-miR-697, mmu-miR-703, mmu-miR-706, mmu-miR-709, mmu-miR-712-5p, mmu-miR-717, mmu-miR-741-3p, mmu-miR-758-3p, mmu-miR-7b-5p, mmu-miR-873a-5p, mmu-miR-875-5p, mmu-miR-876-5p, mmu-miR-878-5p, mmu-miR-880-3p, mmu-miR-881-3p,
mmu-miR-882, mmu-miR-883b-5p, mmu-miR-9-5p, mmu-miR-92a-2-5p, mmu-miR-93-5p, mmu-miR-98-5p
